# GW813360X

Organism: Homo sapiens
Source: DSigDB
Evidence: kinase inhibitor profiling, GSK panel

Targets (1):
- ABL1 (ABL proto-oncogene 1, non-receptor tyrosine kinase): 11.94% of control activity at 1uM; 14.7% of control activity at 1uM; 12.86% of control activity at 1uM
